Organism: Schizosaccharomyces pombe
Source: PomBase single-locus phenotype annotations

Genes whose perturbation gives this phenotype (2):
- alp14 (microtubule polymerase alp14): alp14delta (deletion, microscopy) PMID:23770679
- alp7 (kinetochore-associated protein Alp7): alp7delta (deletion, microscopy) PMID:23770679

Phenotype: microtubule bundles present in decreased numbers at spindle pole body during meiosis I
A physical cellular phenotype in which cells contain fewer microtubule bundles associated with the spindle pole body than normal during meiosis I.
Identifier: FYPO:0007110
Synonyms: decreased level of MT bundles at spindle pole body during meiosis I; decreased number of microtubule bundles at spindle pole body during meiosis I; meiosis I SPB microtubule bundles present in decreased numbers; microtubule bundles present in decreased numbers at SPB during meiosis I; microtubule bundles present in lower numbers at spindle pole body during meiosis I; microtubule bundles present in reduced numbers at spindle pole body during meiosis I
Parent terms: is a microtubule bundles present in decreased numbers
